Organism: Rattus norvegicus
Source: Rat Genome Database disease ontology annotations
Evidence codes: ISO sequence orthology

Genes annotated directly (1):
- Vma22 (vacuolar ATPase assembly factor VMA22): ISO from OMIM; ISO from ClinVar PMID:24033266

Disease: congenital disorder of glycosylation type IIo
A congenital disorder of glycosylation type II that has material basis in an autosomal recessive mutation of the CCDC115 gene on chromosome 2q21.1.
Identifier: DOID:0070267
Synonyms: carbohydrate deficient glycoprotein syndrome type IIo; CCDC115-CDG; CCDC115-RELATED CONDITION; CDG2O; CDG IIo; CDGIIo
Parent terms: is a congenital disorder of glycosylation type II; is a autosomal recessive disease
